Compound: N-omega-Hydroxy-L-arginine
Species: Homo sapiens
Database: DSigDB
Evidence: PubChem bioassay activity

Targets (1):
- NFKB1 (nuclear factor kappa B subunit 1): Potency 0.3981 uM
